GOLGI CISTERNA MEMBRANE
Homo sapiens, Enrichr library COMPARTMENTS Curated 2025

Set type: proteins located in a subcellular compartment
Resource: https://compartments.jensenlab.org/Search

Genes (40):
ST3GAL1, GOLGA8Q, GOLGA8H, GOLGA6A, GOLGA8F, ST3GAL4, NSG2, GOLGA8R, TMEM87A, GOLGA6D, B4GALT7, GOLGA8T, GOLGA8K, SLC30A7, ATP2C1, GPHRA, SLC30A5, ST3GAL3, FUT4, GOLGA8N, GOLGA6C, GOLGA2, GOLGA8J, ARAP1, GOLGA8O,
GOLGA8A, GALNT1, GOLGA8B, RAB21, GOLGA3, B4GALT3, FUT5, TMEM115, GOLGA6B, GOLGA8S, GOLGA8M, FUT7, FUT2, ASAP2, B4GALT2
